Organism: Mus musculus
Source: DIANA-TarBase v9

Targets supported by HITS-CLIP (18):
- Asah1 (N-acylsphingosine amidohydrolase 1)
- Atp7a (ATPase, copper transporting, alpha polypeptide)
- Braf (B-Raf proto-oncogene, serine/threonine kinase)
- Cebpa (CCAAT/enhancer binding protein alpha)
- Eea1 (early endosome antigen 1)
- Iqsec1 (IQ motif and Sec7 domain 1)
- Ireb2 (iron responsive element binding protein 2)
- Itga5 (integrin alpha 5 (fibronectin receptor alpha))
- Nipbl (NIPBL cohesin loading factor)
- Pdlim5 (PDZ and LIM domain 5)
- Ppp2r5a (protein phosphatase 2, regulatory subunit B', alpha)
- Rab1a (RAB1A, member RAS oncogene family)
- Rrbp1 (ribosome binding protein 1)
- Skil (SKI-like proto-oncogene)
- Snx5 (sorting nexin 5)
- Usp31 (ubiquitin specific peptidase 31)
- Zbed6 (zinc finger, BED type containing 6)
- Zfp52 (zinc finger protein 52)

Targets supported by qCLASH (35):
Iqgap1, Rpl14, Gon4l, Ppia, Sez6l, Gfm1, Ipo7, Smc2, Ybx1, Vapa, Rras2, Rpl22, Tmem38b, Rhot1, Slc25a34, Or5w19, Rpl24, Dcaf12, Fau, Gm37988, Atm, Rsl1d1, Fnbp4, Mpg, Golga2,
Rpl4, Psmg2, Nelfa, Eef1g, Sltm, Dek, Ptma, Prelid1, Trpm7, Galnt2

microRNA: mmu-let-7d-3p
